Thyroid hemiagenesis
Homo sapiens, DisGeNET, all sources

UMLS: C4023190
Class: Disease or Syndrome

Score 0.1 to 0.3 (1):
NKX2-1

Score below 0.1, mostly text-mined (8):
- FOXE1 (forkhead box E1)
- PAX8 (paired box 8)
- ATN1 (atrophin 1)
- PSMD2 (proteasome 26S subunit ubiquitin receptor, non-ATPase 2)
- TG (thyroglobulin)
- TPO (thyroid peroxidase)
- TTF2 (transcription termination factor 2)
- HT (Hashimoto thyroiditis)
